microRNA set: Tfg
Species: Mus musculus
Database: miEAA, NPInter mature

microRNAs (21):
mmu-miR-154-3p mmu-miR-155-5p mmu-miR-15a-3p mmu-miR-15b-3p mmu-miR-16-1-3p mmu-miR-1904 mmu-miR-194-5p mmu-miR-195a-5p mmu-miR-21a-3p mmu-miR-302a-3p mmu-miR-335-3p mmu-miR-338-3p mmu-miR-466a-3p mmu-miR-466b-3p mmu-miR-466c-3p mmu-miR-466e-3p mmu-miR-494-3p mmu-miR-497a-5p mmu-miR-503-3p mmu-miR-6240 mmu-miR-760-3p
